Set: abnormal vitreous body morphology
Species: Mus musculus (genes given as human orthologs)
Database: Harmonizome dataset MPO Gene-Phenotype Associations
Description: any structural anomaly of the transparent, semigelatinous substance that fills the cavity behind the crystalline lens of the eye and in front of the retina (Mammalian Phenotype Ontology, MP_0002699)
Link: http://www.informatics.jax.org/searches/Phat.cgi?id=MP:0002699
Set type: phenotype
Association: gene-phenotype associations from phenotyping studies of knockout mice
Measurement: association by various assays depending on phenotype

Genes (55):
- AGAP1 (ArfGAP with GTPase domain, ankyrin repeat and PH domain 1)
- AIRE (autoimmune regulator)
- ALDH1A3 (aldehyde dehydrogenase 1 family member A3)
- ANGPT2 (angiopoietin 2)
- APAF1 (apoptotic peptidase activating factor 1)
- ASXL1 (ASXL transcriptional regulator 1)
- BMP4 (bone morphogenetic protein 4)
- CBS (cystathionine beta-synthase)
- CDKN2A (cyclin dependent kinase inhibitor 2A)
- CEP41 (centrosomal protein 41)
- CHD7 (chromodomain helicase DNA binding protein 7)
- CLSTN1 (calsyntenin 1)
- COL18A1 (collagen type XVIII alpha 1 chain)
- COL4A1 (collagen type IV alpha 1 chain)
- EHD1 (EH domain containing 1)
- FGF10 (fibroblast growth factor 10)
- FKRP (fukutin related protein)
- FZD4 (frizzled class receptor 4)
- GAS1 (growth arrest specific 1)
- GNPAT (glyceronephosphate O-acyltransferase)
- GSK3A (glycogen synthase kinase 3 alpha)
- ITGA6 (integrin subunit alpha 6)
- KAT14 (lysine acetyltransferase 14)
- LAMA1 (laminin subunit alpha 1)
- LARGE1 (LARGE xylosyl- and glucuronyltransferase 1)
- LEF1 (lymphoid enhancer binding factor 1)
- LIM2 (lens intrinsic membrane protein 2)
- LRP5 (LDL receptor related protein 5)
- MITF (melanocyte inducing transcription factor)
- MSX2 (msh homeobox 2)
- MYO10 (myosin X)
- MYO7A (myosin VIIA)
- NDP (norrin cystine knot growth factor NDP)
- NECTIN1 (nectin cell adhesion molecule 1)
- NECTIN3 (nectin cell adhesion molecule 3)
- NOS2 (nitric oxide synthase 2)
- NOTCH2 (notch receptor 2)
- NR2E1 (nuclear receptor subfamily 2 group E member 1)
- PAX6 (paired box 6)
- PRKCZ (protein kinase C zeta)
- PXDN (peroxidasin)
- RARB (retinoic acid receptor beta)
- RPGRIP1 (RPGR interacting protein 1)
- RPL24 (ribosomal protein L24)
- RXRA (retinoid X receptor alpha)
- SIRT1 (sirtuin 1)
- SPARC (secreted protein acidic and cysteine rich)
- SPI1 (Spi-1 proto-oncogene)
- STRA6 (signaling receptor and transporter of retinol STRA6)
- TGFB2 (transforming growth factor beta 2)
- TP53 (tumor protein p53)
- TSPAN12 (tetraspanin 12)
- VEGFA (vascular endothelial growth factor A)
- VSX2 (visual system homeobox 2)
- WNT7B (Wnt family member 7B)
